GO term: U6atac snRNP
Species: Canis lupus familiaris
Database: Gene Ontology annotations
Description: A ribonucleoprotein complex that contains small nuclear RNA U6atac, the Lsm2-8 heptameric ring complex, as well as several proteins that are unique to the U6atac snRNP, most of which remain associated with the U6atac snRNA both while the U6atac snRNP is free or assembled into the U4atac/U6atac snRNP or into a series of spliceosomal complexes.
Identifier: GO:0005691
Synonyms: snRNP U6atac
Parent terms: is a spliceosomal snRNP complex
Aspect: cellular component
Evidence codes: IEA electronic annotation

Genes annotated directly (1):
- SART3 (spliceosome associated factor 3, U4/U6 recycling protein): colocalizes with, IEA
